PMC11352841__F1
Homo sapiens, Harmonizome dataset PFOCR Pathway Figure Associations 2024

Bacterial induced mastitis via activating TLR2/TLR4/NFKB signaling pathways in mammary gland cells (Pathway Figure Optical Character Recognition, )

Study: PMC11352841
Link: https://pfocr.wikipathways.org/figures/PMC11352841__F1.html
Set type: pathway
Association: protein-pathway associations extracted from figures in published literature
Measurement: association by literature curation

Genes (8):
MYD88 TRAF6 IRAK1 IRAK4 TRAF2 TLR2 TLR4 TRAF3
